Organism: Homo sapiens
Source: Enrichr library Rare Diseases AutoRIF Gene Lists
Set type: genes associated with a disease
Resource: https://amp.pharm.mssm.edu/geneshot/

Genes (120):
ABO, ACD, AHR, ALK, AMT, ANG, APCS, ARC, ASL, AVIL, BAD, BID, BOLL, C3, CASP3, CAST, CCL11, CCL17, CCL2, CCL20, CCL22, CCL24, CCL4, CCL5, CCR1,
CCR2, CCR3, CCR4, CCR5, CCR7, CD14, CD1A, CD28, CD4, CD40, CD63, CD68, CD80, CD86, CHIA, CXCL10, CXCL11, CXCR3, CXCR4, DAO, DPT, EPCAM, EPO, FAS, FEV,
FOXP3, GAL, GAN, GATA3, HLA-A, HLA-B, HLA-DRB1, HP, HRH4, ICAM1, IDE, IL10, IL13, IL17C, IL33, IL33R, IL4, IL4R, IL5, IL6, INS, ITCH, KIT, LEP, LTB,
MAL, MARCO, MBP, MIF, MIP, MKI67, MPL, MPO, MUC5AC, MYD88, NGF, NMS, NRL, OTC, PALM, PGD, PIP, POLE, POMC, POR, POSTN, PTGER3, PTGS2, RHO, RNASE3,
SACS, SLPI, SMS, SOCS3, SOCS5, STAT6, TG, TGFB1, TLE5, TLR2, TLR3, TLR4, TLR9, TNF, TNFRSF4, TNFSF4, TRPA1, TRPV1, TSLP, URAHP

Gene list: Giant papillary conjunctivitis
